Organism: Homo sapiens
Source: Enrichr library Jensen DISEASES
Set type: genes associated with a disease
Resource: http://diseases.jensenlab.org/

Genes (9):
CD4, CDCA3, CPB2, F11, F2, F7, F8, F9, VWF

Gene set: Factor XI deficiency
